# bisphosphoglycerate 3-phosphatase activity

Organism: Dictyostelium discoideum
Source: Gene Ontology annotations
Aspect: molecular function
Evidence codes: IDA direct assay; IEA electronic annotation; ISS sequence or structural similarity

Catalysis of the reaction: (2R)-2,3-bisphosphoglycerate + H2O = (2R)-2-phosphoglycerate + phosphate.

Genes annotated directly (1):
- mipp1 (multiple inositol polyphosphate phosphatase): enables, IDA PMID:18413611; IEA; ISS PMID:18413611

Identifier: GO:0034417
Parent terms: is a phosphatase activity
